2-Methoxy-estradiol-17b 3-glucuronide
Homo sapiens, Harmonizome dataset HMDB Metabolites of Enzymes

Link: http://www.hmdb.ca/metabolites/HMDB06765
Set type: metabolite
Association: protein-metabolite associations by manual literature curation
Measurement: association by literature curation

Genes (19):
- GUSB (glucuronidase beta)
- UGT1A1 (UDP glucuronosyltransferase family 1 member A1)
- UGT1A10 (UDP glucuronosyltransferase family 1 member A10)
- UGT1A3 (UDP glucuronosyltransferase family 1 member A3)
- UGT1A4 (UDP glucuronosyltransferase family 1 member A4)
- UGT1A5 (UDP glucuronosyltransferase family 1 member A5)
- UGT1A6 (UDP glucuronosyltransferase family 1 member A6)
- UGT1A7 (UDP glucuronosyltransferase family 1 member A7)
- UGT1A8 (UDP glucuronosyltransferase family 1 member A8)
- UGT1A9 (UDP glucuronosyltransferase family 1 member A9)
- UGT2A1 (UDP glucuronosyltransferase family 2 member A1 complex locus)
- UGT2A3 (UDP glucuronosyltransferase family 2 member A3)
- UGT2B10 (UDP glucuronosyltransferase family 2 member B10)
- UGT2B11 (UDP glucuronosyltransferase family 2 member B11)
- UGT2B15 (UDP glucuronosyltransferase family 2 member B15)
- UGT2B17 (UDP glucuronosyltransferase family 2 member B17)
- UGT2B28 (UDP glucuronosyltransferase family 2 member B28)
- UGT2B4 (UDP glucuronosyltransferase family 2 member B4)
- UGT2B7 (UDP glucuronosyltransferase family 2 member B7)
